# hsa-miR-1269

Organism: Homo sapiens
Source: Harmonizome dataset TargetScan Predicted Nonconserved microRNA Targets
Set type: microRNA
Association: target gene-microRNA associations predicted using nonconserved miRNA seed sequences
Measurement: association by computational motif search

microRNA 1269a. microRNAs (miRNAs) are short (20-24 nt) non-coding RNAs that are involved in post-transcriptional regulation of gene expression in multicellular organisms by affecting both the stability and translation of mRNAs. miRNAs are transcribed by RNA polymerase II as part of capped and polyadenylated primary transcripts (pri-miRNAs) that can be either protein-coding or non-coding. The primary transcript is cleaved by the Drosha ribonuclease III enzyme to produce an approximately 70-nt stem-loop precursor miRNA (pre-miRNA), which is further cleaved by the cytoplasmic Dicer ribonuclease to generate the mature miRNA and antisense miRNA star (miRNA*) products. The mature miRNA is incorporated into a RNA-induced silencing complex (RISC), which recognizes target mRNAs through imperfect base pairing with the miRNA and most commonly results in translational inhibition or destabilization of the target mRNA. The RefSeq represents the predicted microRNA stem-loop. [provided by RefSeq, Sep 2009] (NCBI Entrez Gene Database, 100302177)

Genes (301):
CCL11, KEAP1, MXD3, PSMA3, PSG5, PSG3, CYSLTR1, GPR65, PDE1A, CLMB, SLC2A2, MSRA, PM20D2, FOXE1, PSG11, TTF2, NAPEPLD, P2RX2, SYNDIG1, FABP2, MYO5B, BPTF, ADCY3, YRDC, IQCJ,
USB1, ZNF561, PPM1N, SYK, CREB5, DENND5B, JPH3, ABCC4, LAG3, EIF5A2, MED13L, EYA2, ENPP1, ZNF546, GPR156, PLB1, GOLGA8B, ST6GALNAC1, SERPINB9, FSD1L, OR51E1, KCNMB1, NIPAL4, CAPN2, REST,
SPANXN1, SPANXN5, NAV3, RHOBTB3, DCAF12L2, RGS4, PTGER4, PAPLN, MAP2, ZNF449, RERG, FAM124A, P2RX6, FAM120C, DOCK8-AS1, PTAR1, ITGAV, RHOB, FLT1, PKD2, XBP1, RBFOX2, REG4, RPL13, MARF1,
OSGIN2, MYPN, SMO, OPHN1, TAF5L, EFHD2, ALKBH1, FAM117B, FAM117A, LSAMP, LEMD3, ELMO2, SPTLC2, BRIP1, ZCCHC24, ENOPH1, ARID5B, MTCL2, CCDC170, ARAP2, DIP2A, DSTYK, CCDC62, TATDN2, CT55,
F2RL1, CNNM3, ALKBH8, FCRL1, TNFRSF8, ANKIB1, GOLGA6L9, B3GNT9, FBLN1, ZNF611, NDUFAF7, SUMF1, ARGFX, GLUD1, ZFPM2, ACVR1B, SOWAHA, PTPN20, EIF2B3, LETMD1, CNGA3, FAM167A, WDR41, MICB, NRXN1,
IGF2BP2, ACAP2, METTL2A, PXN, ALG1, BRCC3, GARIN5A, PGRMC1, XRCC2, RNF10, RIOX2, STK40, CA5B, KRT4, SLC22A12, ELAVL2, CYP4V2, LIX1L, DUSP13B, NFIL3, ZNF595, TDRP, SMAD3, NRG1, MCFD2,
CRB2, TPM4, PPP1R17, AFF1, CDH23, CCND1, ZFP62, C6orf120, ACTR6, MYO1H, LPGAT1, CX3CR1, KRR1, RER1, SMIM14, SV2B, HEATR5A, BCL2L11, TRAK1, MET, GABRP, MSR1, STAM2, TJAP1, ZPLD1,
CLEC10A, ALPK2, ZNF624, PCDHGC3, PCDHGC4, PCDHGC5, C5, NTRK2, PCDHGB3, RP1L1, PCDHGA10, GLRA3, PCDHGA3, ZNF626, PCDHGA5, PCDHGA11, PCDHGA4, PCDHGA7, PCDHGA9, PCDHGA6, PCDHGA8, PCDHGA1, PCDHGA2, PCDHGA12, PCDHGB7,
LHFPL2, PCDHGB6, PCDHGB5, PCDHGB4, EPB41L3, PCDHGB2, PCDHGB1, M6PR, ZHX1, ALG10, TMEM144, CFL2, PSMA5, CLEC2D, RAD23A, DACT1, RBMS3, TMEM119, SGO1, CNOT6L, ATP5MC3, INTS6, KBTBD7, SLC10A2, MAP4,
ASB5, KRT24, SIRPB1, GLO1, RIOK2, PAFAH2, TOR1AIP1, ZNF705A, PDE11A, ZNF84, MARK4, SLC38A2, PRR14L, XIRP2, ADAMDEC1, AHCTF1, S1PR1, MAPDA, AFAP1L2, ZNF648, MICOS10, RDH10, WSB2, TOMM20L, ZNF398,
ITPRIPL2, CAP1, PSMA1, ACLY, MSL2, SAMTOR, FILIP1L, IL33, HGF, AMT, USP40, NPAT, WWC3, DSE, LRP2, DAPP1, PPP1R12B, CHST2, CDHR3, NFKBIZ, CYP7B1, AGK, NEK1, GAB3, CA7,
ZNF558, CEP128, CEP78, PRDM10, ZNF557, KCNA1, KLHL15, PSMC2, PTPN21, NFS1, BRD10, PTER, GAS1, AIDA, EME1, RAPGEF4, TNFRSF10D, BCL2L1, EXO5, TYW2, LETM1, SLC16A2, CNTNAP3B, CCDC47, POLR1D,
SLC4A10

Link: http://www.targetscan.org/cgi-bin/targetscan/vert_70/targetscan.cgi?mirg=hsa-miR-1269
